Organism: Homo sapiens
Source: Rat Genome Database disease ontology annotations
Evidence codes: IAGP association of genotype and phenotype

Genes annotated directly (1):
- ERAL1 (Era like 12S mitochondrial rRNA chaperone 1): IAGP from OMIM; IAGP from ClinVar PMID:25741868; IAGP from ClinVar PMID:28449065

Disease: Perrault syndrome 6
A Perrault syndrome that is characterized by sensorineural deafness in both males and females, with females also presenting with ovarian dysgenesis resulting in amenorrhea and infertility and that has material basis in homozygous mutation in the ERAL1 gene on chromosome 17q11.
Identifier: DOID:0080256
Synonyms: PRLTS6
Parent terms: is a Perrault syndrome
